cellular response to amino acid starvation
Arabidopsis thaliana, Gene Ontology annotations

Any process that results in a change in state or activity of a cell (in terms of movement, secretion, enzyme production, gene expression, etc.) as a result of deprivation of amino acids.

Identifier: GO:0034198
Parent terms: is a cellular response to starvation; is a response to amino acid starvation
Aspect: biological process
Evidence codes: IBA biological aspect of ancestor; ISS sequence or structural similarity

Genes annotated directly (3):
- SEH1H (Transducin/WD40 repeat-like superfamily protein): involved in, IBA
- GCN2 (protein kinase family protein): involved in, ISS
- ILA (ILITYHIA): involved in, IBA
